autosomal recessive cerebral arteriopathy with subcortical infarcts and leukoencephalopathy 1
Drosophila melanogaster, Alliance of Genome Resources disease annotations

A CADASIL characterized by the onset of neurologic symptoms in infancy or early childhood that has material basis in homozygous or compound heterozygous mutations in the NOTCH3 gene on chromosome 19p13.

Identifier: DOID:0061227
Synonyms: CARASIL1
Parent terms: is a autosomal recessive disease; is a CADASIL; is a cerebral infarction; is a Leukoencephalopathies
Evidence codes: IEA electronic annotation

Associated genes (1):
- N (Notch): implicated via orthology, IEA based on NOTCH3 (Hsa)
